Organism: Caenorhabditis elegans
Source: Alliance of Genome Resources disease annotations
Evidence codes: IEA electronic annotation

Associated genes (23):
- daf-18 (Phosphatidylinositol 3,4,5-trisphosphate 3-phosphatase and dual-specificity protein phosphatase daf-18): marker via orthology, IEA based on PTEN (Hsa)
- hmg-11 (HMG): implicated via orthology, IEA based on HMGA2 (Hsa)
- F49B2.6 (Aminopeptidase): marker via orthology, IEA based on LNPEP (Hsa)
- let-756 (Protein let-756): marker via orthology, IEA based on FGF7 (Hsa); IEA based on FGF1 (Hsa), FGF2 (Hsa)
- zmp-5 (Peptidase metallopeptidase domain-containing protein): marker via orthology, IEA based on MMP2 (Hsa)
- cwn-1 (Protein Wnt-1): marker via orthology, IEA based on WNT7A (Hsa)
- cwn-2 (Protein Wnt-2): marker via orthology, IEA based on WNT5B (Hsa)
- R02F2.1 (Cyclin-like domain-containing protein): marker via orthology, IEA based on CCNG1 (Hsa)
- ced-9 (Apoptosis regulator ced-9): marker via orthology, IEA based on BCL2 (Hsa), BCL2L1 (Hsa), Bcl2 (Rno)
- pvf-1 (Platelet-derived growth factor (PDGF) family profile domain-containing protein): marker via orthology, IEA based on PDGFA (Hsa), PDGFB (Hsa)
- mom-5 (Protein mom-5): marker via orthology, IEA based on FZD2 (Hsa)
- cav-1 (Caveolin;Caveolin-1): marker via orthology, IEA based on CAV1 (Hsa)
- sma-6 (Serine/threonine-protein kinase receptor sma-6): implicated via orthology, IEA based on Tgfbr1 (Rno)
- mes-2 (Histone-lysine N-methyltransferase mes-2): marker via orthology, IEA based on Ezh2 (Rno)
- kin-10 (Casein kinase II subunit beta): marker via orthology, IEA based on CSNK2B (Hsa)
- unc-116 (Kinesin heavy chain): marker via orthology, IEA based on KIF5C (Hsa)
- cav-2 (Caveolin-2): marker via orthology, IEA based on CAV1 (Hsa)
- sup-46 (RRM domain-containing protein): marker via orthology, IEA based on HNRNPM (Hsa)
- pcn-1 (Proliferating cell nuclear antigen): marker via orthology, IEA based on PCNA (Hsa), Pcna (Rno)
- kin-32 (Inactive tyrosine-protein kinase kin-32): implicated via orthology, IEA based on PTK2 (Hsa)
- daf-1 (Cell surface receptor daf-1): implicated via orthology, IEA based on Tgfbr1 (Rno)
- parp-1 (Poly): marker via orthology, IEA based on Parp1 (Rno)
- sfrp-1 (NTR domain-containing protein;Secreted frizzled-related protein 1;Secreted frizzled-related protein 5-like): marker via orthology, IEA based on SFRP1 (Hsa)

Further genes annotated to more specific terms (9):
adah-1, dapk-1, emb-9, fum-1, gst-10, gst-23, let-2, rig-5, unc-82

Disease: leiomyoma
A cell type benign neoplasm that is a benign tumor of smooth muscle cells.
Identifier: DOID:127
Synonyms: fibroid; fibroids; Fibroid Tumor; Fibroid Tumors; Fibroid Uterus; Fibromyoma
Parent terms: is a cell type benign neoplasm; is a Muscle Tissue Neoplasms
Child terms with annotated genes: uterine fibroid (9); leiomyomatosis (1)
